Set: TG(20:5(5Z,8Z,11Z,14Z,17Z)/22:1(13Z)/22:6(4Z,7Z,10Z,13Z,16Z,19Z))
Species: Homo sapiens
Database: Harmonizome dataset HMDB Metabolites of Enzymes
Link: http://www.hmdb.ca/metabolites/HMDB55739
Set type: metabolite
Association: protein-metabolite associations by manual literature curation
Measurement: association by literature curation

Genes (34):
CES1, APOE, LIPF, LIPG, LPL, CPT1A, CPT2, APOA5, CD36, PNLIP, PNLIPRP2, PLB1, SLC27A1, CPT1B, MGLL, LIPA, MOGAT3, CEL, CETP, PNLIPRP1, APOA1, DGAT1, PNPLA4, MOGAT1, P4HB,
APOA4, APOC3, APOB, PNPLA3, MOGAT2, DGAT2, LIPC, MTTP, LIPE
